microRNA set: TCEB1P19
Species: Homo sapiens
Database: miEAA, NPInter mature

microRNAs (1):
hsa-miR-181b-3p
